Organism: Mus musculus
Source: TFLink, small- and large-scale evidence

Targets (13):
Apom, Sgpp1, Foxp3, Mmp1a, Tnc, Kcnb1, Spp1, Pitx3, Nrp1, Gch1, Slc18a2, Ptpru, Slc6a3

Transcription factor: Nr4a2 (nuclear receptor subfamily 4, group A, member 2)
